Organism: Homo sapiens
Source: Probes & Drugs

Targets (5):
- PARP1 (poly(ADP-ribose) polymerase 1): biochemical pActivity 6.15; cellular pActivity 6.13
- PARP2 (poly(ADP-ribose) polymerase 2): cellular pActivity 6.0
- PARP3 (poly(ADP-ribose) polymerase family member 3): cellular pActivity 5.72
- TNKS (tankyrase): biochemical pActivity 8.07; cellular pActivity 8.07
- TNKS2 (tankyrase 2): cellular pActivity 6.5

Compound: Tankyrase-IN-2
